cobalamin binding
Bos taurus, Gene Ontology annotations

Binding to cobalamin (vitamin B12), a water-soluble vitamin characterized by possession of a corrin nucleus containing a cobalt atom.

Identifier: GO:0031419
Synonyms: vitamin B12 binding
Parent terms: is a vitamin binding; is a tetrapyrrole binding; is a heterocyclic compound binding
Aspect: molecular function
Evidence codes: IBA biological aspect of ancestor; IDA direct assay; IEA electronic annotation; ISS sequence or structural similarity

Genes annotated directly (6):
- CBLIF (cobalamin binding intrinsic factor): enables, IEA; IBA
- MMAB (metabolism of cobalamin associated B): enables, ISS
- MMUT (methylmalonyl-CoA mutase): enables, IEA; ISS; IBA
- MTR (5-methyltetrahydrofolate-homocysteine methyltransferase): enables, IEA
- TCN1 (transcobalamin 1): enables, IEA; IBA
- TCN2 (transcobalamin 2): enables, IDA PMID:16537422; IEA; IBA
